abnormal inguinal canal morphology
Mus musculus, Mouse Genome Informatics, Mammalian Phenotype annotations of single-gene genotypes

any structural anomaly of the passage in the lower abdominal wall through which the spermatic cord in the male or the round ligament in the female, nerves and vessels pass from the pelvic cavity to the scrotum or labia majora, respectively

Identifier: MP:0003673
Parent terms: is a abnormal reproductive system morphology
Child terms with annotated genes: abnormal male inguinal canal morphology (1)

Genes whose perturbation gives this phenotype (2):
- Rxfp2 (relaxin/insulin-like family peptide receptor 2): Rxfp2<tm1Aia>/Rxfp2<tm1Aia> PMID:12217959
- crsp (cryptorchidism with white spotting, deletion region): crsp/crsp PMID:11353515

Further genes annotated to more specific terms (1):
- Hoxa10 (homeobox A10)
